microRNA set: Arhgap21
Species: Mus musculus
Database: miEAA, miRTarBase mature

microRNAs (2):
mmu-miR-19b-3p, mmu-miR-301b-3p
